Gene set: abnormal cornea morphology
Species: Mus musculus (genes given as human orthologs)
Database: Harmonizome dataset MPO Gene-Phenotype Associations
Description: any structural anomaly of the transparent anterior portion of the fibrous coat of the eye that serves as the chief refractory structure (Mammalian Phenotype Ontology, MP_0001312)
Link: http://www.informatics.jax.org/searches/Phat.cgi?id=MP:0001312
Set type: phenotype
Association: gene-phenotype associations from phenotyping studies of knockout mice
Measurement: association by various assays depending on phenotype

Genes (151):
ADAM17, AHCYL1, AIRE, APOE, ARSB, BMAL1, BMP4, BNC1, C1orf198, CAMP, CCR5, CDC14B, CEP41, CHST6, CHUK, CISD2, COL4A1, COL4A2, COL5A2, COL8A1, COL8A2, CPAP, CRYAB, CRYBA2, CSTB,
CTNNB1, CTNS, CTSV, CXCR2, DKK2, DPT, DSC1, DSG1, DSTN, DYNLL1, EDA, EDARADD, EGFR, EGR1, EHD1, ELK4, ERCC2, FBXO47, FGF10, FH, FIGN, FKRP, FLT1, FMOD, FOXC1,
FOXC2, FOXE3, FOXF2, FOXN1, FREM1, GALNS, GAS1, GJA1, GJE1, GRIP1, GSK3A, HHAT, IFNAR1, IFNG, INHBB, ITGB4, JAG1, KAT14, KERA, KLHDC2, KLHL20, KRT12, KRT14, KRT4, LGR4,
LHFPL2, LIMK2, LMX1B, LRIG1, LUM, MAB21L1, MAF, MAN2B1, MAP3K1, MCPH1, MSX2, MUC5AC, MYH9, MYO10, MYSM1, NKIRAS2, NMNAT1, NOTCH1, NPC1, NRTN, NSUN2, NTRK1, OGN, OTX1, OTX2,
PARL, PAX6, PEX3, PGF, PITX2, PITX3, PLG, PLTP, PPP1R13L, PRDM4, PRDX6, PRMT3, PSAP, PTPN2, PXDN, PYGO2, RAB29, RDH10, RETREG3, RXRA, SERF1A, SERPINC1, SFRP2, SGSH, SH3PXD2B,
SIRT1, SLC30A4, SLC39A13, SLC4A11, SLC4A4, SLX4, SOCS1, SPNS2, STAT1, TCF7L1, TFAP2A, TGFA, TGFB2, THBS1, TMC8, TOM1L2, TP63, TREX1, TRPC3, TRPC4AP, UCP1, VEGFB, XBP1, XPA, ZEB1,
ZNF175
